Organism: Homo sapiens
Source: miEAA, NPInter precursor

microRNAs (2):
hsa-mir-206, hsa-mir-107

microRNA set: NECAP1
